GO term: Atg8-family conjugating enzyme activity
Species: Sus scrofa
Database: Gene Ontology annotations
Description: Isoenergetic transfer of an Atg8 family modifier from one protein to a phosphatidylethanolamine or phosphatidylserine on a membrane, via the reaction X-Atg8 + Y = Y-Atg8 + X.
Identifier: GO:0141046
Synonyms: APG8 conjugating enzyme activity; Atg8-like conjugating activity
Parent terms: is a ubiquitin-like protein conjugating enzyme activity
Aspect: molecular function
Evidence codes: IBA biological aspect of ancestor; IEA electronic annotation

Genes annotated directly (1):
- ATG3 (autophagy related 3): enables, IBA; IEA
